# phosphatidylethanolamine metabolic process

Organism: Macaca mulatta
Source: Gene Ontology annotations
Aspect: biological process
Evidence codes: IEA electronic annotation

The chemical reactions and pathways involving phosphatidylethanolamine, any of a class of glycerophospholipids in which a phosphatidyl group is esterified to the hydroxyl group of ethanolamine. It is a major structural phospholipid in mammalian systems. It tends to be more abundant than phosphatidylcholine in the internal membranes of the cell and is an abundant component of prokaryotic membranes.

Genes annotated directly: involved in, IEA (5):
PLA2G2A, LPIN1, LOC717517, PLA2G2D, PLA2G3

Further genes annotated to more specific terms (16):
PNPLA8, ETNK1, PLAAT3, PISD, PLAAT1, CEPT1, CHKA, PCYT2, NAAA, PLA2G15, PLAAT4, PLA2G4E, NAPEPLD, CHKB, ETNK2, PLAAT5

Identifier: GO:0046337
Synonyms: phosphatidylethanolamine metabolism
Parent terms: is a glycerophospholipid metabolic process
Child terms with annotated genes: phosphatidylethanolamine biosynthetic process (7); phosphatidylethanolamine catabolic process (2); N-acylphosphatidylethanolamine metabolic process (7)
